Organism: Homo sapiens
Source: miEAA, KEGG mature

microRNAs (302):
hsa-miR-23b-3p, hsa-miR-8054, hsa-miR-516a-3p, hsa-miR-6817-3p, hsa-miR-4326, hsa-miR-6747-3p, hsa-miR-6847-5p, hsa-miR-593-3p, hsa-miR-202-3p, hsa-miR-1260b, hsa-miR-520a-5p, hsa-miR-21-5p, hsa-miR-1295b-5p, hsa-miR-548y, hsa-miR-6758-3p, hsa-miR-6847-3p, hsa-miR-4297, hsa-miR-4770, hsa-miR-18a-5p, hsa-miR-23c, hsa-miR-661, hsa-miR-1827, hsa-miR-548av-5p, hsa-miR-1226-3p, hsa-miR-548bb-5p,
hsa-miR-6727-3p, hsa-miR-4520-5p, hsa-miR-369-3p, hsa-miR-3615, hsa-miR-216b-5p, hsa-miR-4795-3p, hsa-miR-503-3p, hsa-miR-216a-5p, hsa-miR-340-3p, hsa-miR-1470, hsa-miR-4455, hsa-miR-5187-5p, hsa-miR-1224-5p, hsa-miR-1260a, hsa-miR-589-3p, hsa-miR-6783-3p, hsa-miR-6728-5p, hsa-miR-4732-3p, hsa-miR-107, hsa-miR-3191-5p, hsa-miR-1305, hsa-miR-365b-5p, hsa-miR-130a-5p, hsa-miR-328-3p, hsa-let-7b-5p,
hsa-miR-6511a-5p, hsa-miR-5692b, hsa-miR-218-2-3p, hsa-miR-6867-5p, hsa-miR-4667-3p, hsa-miR-1229-5p, hsa-miR-525-5p, hsa-miR-4255, hsa-miR-4482-5p, hsa-miR-550b-2-5p, hsa-miR-4437, hsa-miR-5571-5p, hsa-miR-511-5p, hsa-miR-106b-5p, hsa-miR-26b-5p, hsa-miR-6881-3p, hsa-miR-517-5p, hsa-miR-4711-3p, hsa-miR-365a-5p, hsa-miR-877-3p, hsa-miR-4684-5p, hsa-miR-2682-3p, hsa-miR-6072, hsa-miR-503-5p, hsa-miR-6851-3p,
hsa-miR-3650, hsa-miR-23a-5p, hsa-miR-6499-3p, hsa-miR-1224-3p, hsa-miR-30c-5p, hsa-miR-4252, hsa-miR-6782-5p, hsa-miR-147b-3p, hsa-miR-4526, hsa-miR-889-5p, hsa-miR-5011-5p, hsa-miR-5581-5p, hsa-miR-4524b-5p, hsa-miR-623, hsa-miR-3652, hsa-miR-516b-3p, hsa-miR-548az-5p, hsa-miR-2114-5p, hsa-miR-4320, hsa-miR-6781-3p, hsa-miR-374a-5p, hsa-miR-7110-3p, hsa-miR-24-3p, hsa-miR-6838-5p, hsa-miR-1301-3p,
hsa-miR-125b-5p, hsa-miR-548ay-5p, hsa-miR-548i, hsa-miR-548as-5p, hsa-miR-583, hsa-miR-125a-5p, hsa-miR-6827-3p, hsa-miR-5589-5p, hsa-miR-100-5p, hsa-miR-6895-3p, hsa-miR-152-3p, hsa-miR-939-3p, hsa-let-7a-2-3p, hsa-miR-9-5p, hsa-miR-337-3p, hsa-miR-18a-3p, hsa-miR-1271-3p, hsa-miR-1343-3p, hsa-miR-19b-3p, hsa-miR-548au-5p, hsa-miR-548ar-5p, hsa-miR-4709-5p, hsa-miR-455-3p, hsa-miR-520d-5p, hsa-miR-6742-3p,
hsa-miR-548o-5p, hsa-miR-4524a-5p, hsa-miR-4689, hsa-miR-548ab, hsa-miR-4506, hsa-miR-650, hsa-miR-4666a-5p, hsa-miR-29a-3p, hsa-miR-6889-3p, hsa-miR-424-5p, hsa-miR-3184-3p, hsa-miR-4735-3p, hsa-miR-3660, hsa-miR-550a-3-5p, hsa-miR-4773, hsa-miR-548d-5p, hsa-miR-421, hsa-miR-4670-3p, hsa-miR-6775-3p, hsa-miR-550a-5p, hsa-miR-15a-5p, hsa-miR-4466, hsa-miR-6747-5p, hsa-miR-548h-5p, hsa-miR-548n,
hsa-miR-6772-3p, hsa-miR-6083, hsa-miR-5087, hsa-miR-526b-5p, hsa-miR-1-3p, hsa-miR-4448, hsa-miR-202-5p, hsa-miR-370-3p, hsa-miR-3130-5p, hsa-miR-548ae-5p, hsa-miR-3199, hsa-miR-335-5p, hsa-miR-4433a-5p, hsa-miR-192-5p, hsa-miR-4762-5p, hsa-miR-548ad-5p, hsa-miR-6888-3p, hsa-miR-92a-3p, hsa-miR-345-3p, hsa-miR-3120-5p, hsa-miR-15b-5p, hsa-miR-1247-3p, hsa-miR-582-5p, hsa-miR-6516-5p, hsa-miR-377-5p,
hsa-miR-4742-3p, hsa-miR-5585-3p, hsa-miR-122-5p, hsa-miR-3150b-3p, hsa-miR-190a-3p, hsa-miR-126-5p, hsa-miR-298, hsa-miR-3189-3p, hsa-miR-646, hsa-miR-607, hsa-miR-548s, hsa-miR-4279, hsa-miR-574-5p, hsa-miR-6873-3p, hsa-miR-548ak, hsa-miR-660-3p, hsa-miR-1976, hsa-miR-6842-3p, hsa-miR-6830-3p, hsa-miR-6812-3p, hsa-miR-16-5p, hsa-miR-548l, hsa-miR-23a-3p, hsa-miR-3177-5p, hsa-miR-3926,
hsa-miR-191-5p, hsa-miR-8055, hsa-miR-6729-3p, hsa-miR-7850-5p, hsa-miR-548k, hsa-miR-6844, hsa-miR-370-5p, hsa-miR-548t-5p, hsa-miR-124-3p, hsa-miR-1277-5p, hsa-miR-4635, hsa-miR-6088, hsa-miR-1306-5p, hsa-miR-548j-5p, hsa-miR-6818-3p, hsa-miR-6086, hsa-miR-4784, hsa-miR-7162-5p, hsa-miR-215-5p, hsa-miR-561-5p, hsa-miR-4319, hsa-miR-524-5p, hsa-miR-4529-3p, hsa-miR-3176, hsa-miR-5088-5p,
hsa-miR-3915, hsa-miR-103a-3p, hsa-miR-6893-3p, hsa-miR-5193, hsa-miR-122-3p, hsa-miR-548am-5p, hsa-miR-4797-5p, hsa-miR-675-5p, hsa-let-7g-3p, hsa-miR-1283, hsa-miR-769-3p, hsa-miR-4505, hsa-miR-20a-5p, hsa-miR-497-5p, hsa-miR-3612, hsa-miR-1304-5p, hsa-miR-6891-3p, hsa-miR-1912-3p, hsa-miR-6793-3p, hsa-miR-4709-3p, hsa-miR-4268, hsa-miR-4780, hsa-miR-548a-5p, hsa-miR-2113, hsa-miR-4520-2-3p,
hsa-miR-4520-3p, hsa-miR-7853-5p, hsa-miR-6787-3p, hsa-miR-877-5p, hsa-miR-23b-5p, hsa-miR-5692c, hsa-miR-5787, hsa-miR-6780b-3p, hsa-miR-6807-5p, hsa-miR-1291, hsa-miR-4257, hsa-miR-155-5p, hsa-miR-151a-3p, hsa-miR-3614-5p, hsa-miR-96-5p, hsa-miR-1225-5p, hsa-miR-548aq-5p, hsa-miR-105-5p, hsa-miR-4722-3p, hsa-miR-186-5p, hsa-miR-487b-3p, hsa-miR-8052, hsa-miR-126-3p, hsa-miR-670-5p, hsa-miR-1910-3p,
hsa-miR-374b-5p, hsa-miR-6852-5p, hsa-miR-6870-3p, hsa-miR-942-5p, hsa-miR-3116, hsa-miR-6736-3p, hsa-miR-6506-3p, hsa-miR-4430, hsa-miR-1251-5p, hsa-miR-548w, hsa-miR-195-5p, hsa-miR-548a-3p, hsa-miR-559, hsa-miR-3188, hsa-miR-615-3p, hsa-miR-5588-3p, hsa-miR-2467-3p, hsa-miR-548b-5p, hsa-miR-143-3p, hsa-miR-548c-5p, hsa-miR-210-3p, hsa-miR-6858-5p, hsa-miR-484, hsa-miR-493-5p, hsa-miR-101-3p,
hsa-miR-18b-5p, hsa-miR-548ap-5p

microRNA set: Butanoate metabolism
